Organism: Homo sapiens
Source: Enrichr library Rare Diseases AutoRIF ARCHS4 Predictions
Set type: genes associated with a disease
Resource: https://amp.pharm.mssm.edu/geneshot/

Genes (200):
ABCA2, ABR, ACAP3, ADAM11, ADAM22, ADCY1, ADGRB2, ADGRL1, ADIPOR2, AFF4, AGAP1, AKAP11, ALDH4A1, ANK2, ANKRD52, AP2B1, AP3D1, APP, ARF3, ARHGAP21, ARHGAP35, ARHGEF11, ARHGEF12, ASPNAT, ATN1,
ATP1A3, ATP2A2, ATP2B2, ATP6V0A1, ATP9A, ATRN, ATXN7L3, B3GAT1, BLTP2, BRSK1, BSN, CADM3, CALM3, CAMK2A, CAMKK2, CAMSAP2, CDC42BPB, CKAP5, CLSTN3, CLTC, CNOT1, CPLX2, CTIF, DCTN1, DDX17,
DIP2B, DIRAS1, DLG2, DLG4, DNAJB2, DNAJC5, DNAJC6, DNM1, DOCK3, DYNC1H1, DYNLL2, EIF4G1, EPB41L1, EPB41L3, FAIM2, FAM168A, FAM168B, FMNL2, GABBR1, GAS7, GBF1, GCN1, GDI1, GLUD1, GNAO1,
GNB1, GTF2IP4, GTF3C1, HCN2, HECTD4, HERC1, HERC2, HIPK2, HPCAL4, HTT, HUWE1, KCNA2, KCNC3, KCNJ9, KDM5C, KIF1A, KIF1B, KIF3C, KIF5A, KLC2, LARP1, LMTK2, LMTK3, LONRF2, LYNX1,
MACF1, MADD, MAP1A, MAP3K10, MAP4, MAPK8IP1, MAPK8IP3, MCF2L, MEGF8, MICAL3, MINK1, MPRIP, MTCL2, MTOR, MTURN, MYO5A, NAPB, NCDN, NCKAP1, NCS1, NDFIP1, NDRG4, NFE2L1, NOP9, NR2C2,
OGDHL, OSBP, PACS2, PAFAH1B1, PANK3, PC, PDZD4, PI4KA, PKD1, PKP4, PLEKHM2, PPFIA3, PPP2R2C, PPP3R1, PREPL, PRKCE, PRPF8, PRRC2A, PRRC2B, PTPN11, PTPRS, RAB6B, RALGAPB, RAP1GAP, RAPGEF5,
RIMS3, RP5-1187M17.10, SBF1, SLC12A5, SLC1A2, SLC25A23, SLC6A17, SMG5, SNAP25, SNAP91, SORT1, SPAG9, SPTAN1, SPTBN1, SPTBN2, SPTBN4, SRCAP, SREBF2, SRRM2, STX1B, SUPT6H, SYN2, SYT7, TAOK2, TBC1D9B,
TCF20, TEF, THRA, TMEM151B, TMEM63B, TMOD2, TNPO2, TOM1L2, TPPP, TRIO, TRIP12, TRRAP, UBQLN1, UBR4, UNC13A, USP22, USP24, VPS13D, WDFY3, WNK1, YWHAG, YWHAH, ZC3H7B, ZCCHC14, ZFYVE9

Gene list: Mental retardation X-linked 14
